abnormal actin cortical patch morphology
Schizosaccharomyces pombe, PomBase single-locus phenotype annotations

A physical cellular phenotype observed in the vegetative growth phase of the life cycle in which the size, shape, or structure of actin cortical patches is abnormal.

Identifier: FYPO:0000791
Synonyms: abnormal actin cortical patch morphology during vegetative growth; abnormal actin patch morphology; abnormal F-actin patch morphology
Parent terms: is a abnormal actin cytoskeleton morphology during vegetative growth
Child terms with annotated genes: abnormal actin cortical patch morphology during mitosis (1)

Genes whose perturbation gives this phenotype (1):
- cdc3 (profilin): cdc3-313 (unknown, Not assayed or wild type, microscopy) PMID:8834798

Further genes annotated to more specific terms (1):
cdc12
